increased level of early meiotic gene mRNA during late meiosis
Schizosaccharomyces pombe, PomBase single-locus phenotype annotations

A cell phenotype observed in late meiosis in which the amount of RNA transcribed from early meiotic genes measured in a cell is higher than normal. Early meiotic genes are normally transcribed during pre-meiotic S phase and recombination.

Identifier: FYPO:0005124
Synonyms: increased level of early meiosis gene mRNA during late meiosis; increased level of early meiotic gene mRNA during late meiotic nuclear division; increased level of early meiotic gene RNA during late meiosis; increased level of early meiotic gene transcripts during late meiosis; increased RNA level of early meiotic genes during late meiosis
Parent terms: is a increased RNA level during meiotic cell cycle

Genes whose perturbation gives this phenotype (1):
- mei4 (DNA-binding forkhead transcription factor, meiotic Mei4): mei4delta (deletion, transcript expression level) PMID:17927811
